GO term: beta1-adrenergic receptor activity
Species: Bos taurus
Database: Gene Ontology annotations
Description: Combining with epinephrine or norepinephrine to initiate a change in cell activity via activation of a G protein, with pharmacological characteristics of beta1-adrenergic receptors.
Identifier: GO:0004940
Synonyms: beta1 adrenoceptor
Parent terms: is a beta-adrenergic receptor activity
Aspect: molecular function
Evidence codes: IBA biological aspect of ancestor; IEA electronic annotation; ISS sequence or structural similarity

Genes annotated directly (1):
- ADRB1 (adrenoceptor beta 1): enables, IEA; IBA; ISS
